G-rich single-stranded DNA binding
Sus scrofa, Gene Ontology annotations

Binding to G-rich, single-stranded DNA.

Identifier: GO:1990955
Parent terms: is a single-stranded DNA binding
Aspect: molecular function
Evidence codes: IEA electronic annotation

Genes annotated directly (1):
- POT1 (protection of telomeres 1): enables, IEA
